Organism: Macaca mulatta
Source: Gene Ontology annotations
Aspect: biological process
Evidence codes: IEA electronic annotation

Genes annotated directly (1):
- CCR2 (C-C motif chemokine receptor 2): involved in, IEA

GO term: positive regulation of astrocyte chemotaxis
Any process that activates or increases the frequency, rate or extent of astrocyte chemotaxis.
Identifier: GO:2000464
Parent terms: is a positive regulation of chemotaxis; is a positive regulation of glial cell migration; is a regulation of astrocyte chemotaxis
Regulates: positively regulates astrocyte chemotaxis
